# Otosclerosis

Organism: Homo sapiens
Source: Enrichr library Jensen DISEASES
Set type: genes associated with a disease
Resource: http://diseases.jensenlab.org/

Genes (13):
A1BG, ARFRP1, BMP2, BMP3, BMP4, COL1A1, COL1A2, NOTCH1, OVAAL, RELN, SLC26A2, TNFRSF11B, WIPF2
